Organism: Homo sapiens
Source: Harmonizome dataset COMPARTMENTS Curated Protein Localization Evidence Scores
Set type: cellular component
Association: protein-cellular component associations by integrating evidence from manual literature curation
Measurement: association by literature curation

Genes (5):
PYCARD, CARD8, NLRP3, CARD17P, CASP4

Gene set: nlrp3 inflammasome complex
A protein complex that consists of three components, NLRP3 (NALP3), PYCARD and caspase-1. It is activated upon exposure to whole pathogens, as well as a number of structurally diverse pathogen- and danger-associated molecular patterns (PAMPs and DAMPs) and environmental irritants. Whole pathogens demonstrated to activate the NLRP3 inflammasome complex include the fungi Candida albicans and Saccharomyces cerevisiae, bacteria that produce pore-forming toxins, including Listeria monocytogenes and Staphylococcus aureus, and viruses such as Sendai virus, adenovirus, and influenza virus. (Gene Ontology, GO_0072559)
